Organism: Homo sapiens
Source: GTRD 20.06 (part 4 of 7)
Method: at least one ChIP-seq meta-cluster of the factor in the promoter, -1000 to +100 bp from the transcription start site

Bound genes, continued:
CLHC1, ENSG00000244490, RNASEH2B, ENSG00000259319, BTG1, AL513211.1, NDE1, CDC25B, ANKRD37, COL11A2, AC009831.3, PPP1R3D, SVIP, ENSG00000264920, DST, ENSG00000255552, GGCT, LINC02932, AP001972.2, MRPL2P1, ZNF460, PRKX, RASD2, TNFRSF21, OR2AT1P,
RPS21-DT, SLC38A4-AS1, ENSG00000280440, B4GALNT1, TREX1, ENSG00000261202, AC092667.1, KIAA0930, ENSG00000245526, ENSG00000228903, SEC61A1, CRACR2B, POLDIP3, ENSG00000229167, ENSG00000239293, PSCA, ENSG00000255819, GTF2I, RSPH3, DMWD, DTL, AC008395.1, RNF32-DT, MTCL2, LOC105372705,
EIF5B, ENSG00000259003, MIR378H, ENSG00000255508, GPR108, AL096828.2, SPAG17, UGP2, MIR1976, AC104506.1, AP000254.2, ENSG00000231739, AC027335.1, MAPRE3, SOS1, ENSG00000251012, COIL, NCF1, PPP1R36, PPP2R1B, ZNF587B, MED15P9, POLR1G, EMC7, NUP62CL,
C6orf120, ENSG00000270313, AP005329.3, ENSG00000270513, HOXD1, SMG5, GRB2, ENSG00000272894, OR2H4P, YY1, ENSG00000270591, QKI, COX20, ENSG00000232502, RETNLB, POLR2B, LINC02029, PDGFRB, INPP5K, AL136181.1, SPPL2B, SNORD59A, FTCDNL1, ENSG00000241057, ENSG00000224128,
ENSG00000246334, MIR4674, ATE1, ZFP69, ENSG00000235610, ESM1, ENSG00000225675, TNRC18, MIR762HG, AC092431.1, PFKM, STATH, PIP5K1C, PTH2, AC004477.3, ENSG00000277112, ENSG00000116957, ENSG00000213904, STK4-DT, STIMATE-MUSTN1, PGAM1, CDS1, HSPA8, NDST2, ENSG00000257488,
TAF4B, C12orf76, ICE1, AP001180.2, COP1, MAPKAPK5, PCNP, TRMT1, SSH2, ENSG00000279431, ENSG00000216775, LOC105370777, SSC4D, PSD, MUC19, MIR938, PPCDC, MDH1, CACNB3, WIPF1, MIR6790, PLK3, ENSG00000252211, AL499627.1, SVOP,
MSC-AS1, ACSL4, COL24A1, IGLL1, HNRNPA2B1, BACE1, DYRK3, CTDNEP1, ENSG00000244061, RNF123, PHOSPHO2, MIR450B, FBXO17, HDHD3, UNC119, SNF8, SEMA7A, HAUS1, TMEM198, ZNF236, PLPBP, TBC1D22A, BUD13, RRP8, HMGB2,
AC009120.2, AC004053.1, PHLDB1, ENSG00000223488, CDH1, RAB34, ENSG00000228782, GTF3C2, CNDP2, REXO5, ARID5A, NBEAL2, AC127024.2, PCDHB18P, ENSG00000227036, MTLN, LINC01215, GNPDA1, ZNF519, ITGB5, MLST8, AC079305.1, CDH7, DEK, PLEKHA6,
CHAF1B, GALNT18, ESCO1, ARAP2, AP002892.2, HDAC4, CAMKK2, CFAP65, LINC02800, GREB1L-DT, PUS7, RMDN1, IRF2BPL, LMNA, MSC, LINC02983, ASPHD2, ADGRA3, ZNF829, FADS2, PDZD7, LINC02090, RNA5SP144, AL162582.1, ENSG00000225446,
MIR5681B, PTAFR, CD79A, SBDSP1, SNAPC3, INPP5E, LOC124906892, ENSG00000232947, MIR548AT, RN7SL471P, FZR1, CAPRIN1, AP3S1, PAX6, KNDC1, ACSL6, AC069503.1, GOLT1A, ZNF544, ENSG00000225779, ENSG00000224032, EPB41L2, IKZF1, AKAP5, RPP38-DT,
ENSG00000280215, PIK3R1, AC093821.1, LINC02236, RSRC1, LINC01923, TRAJ10, GPC1-AS1, IGSF3, GNPNAT1, ESYT2, ENSG00000258677, SEMA5B, VEZF1, GABRB1, CRIM1, BCL2L2-PABPN1, AC018653.1, ETFRF1, HSPA2-AS1, ARID4A, TMX1, ADCY9, LINC03234, FAM220A,
SF3B5, SLC39A13, PAPSS1, SYNPO2L, NTHL1, NOVA2, ENSG00000260213, STRAP, ZNF81, RPL7AP74, GANC, ENSG00000226820, TENT5C, LOC105370024, TRIM4, FMO4, ENSG00000228935, KCNT2, FAM157D, SLC12A9-AS1, RGS9, MIR4519, SPRYD3, ENSG00000224358, BNIP3P8,
MED13, PRKCB, DDR1, NOTUM, LIMS2, CCNL1, RPL28, NFE2L2, TSPAN17, ENSG00000234678, ARHGEF7, KIF1B, SELENOO, GP1BA, KLHL9, KRT19, HDAC10, CDT1, ENSG00000231799, PFN2, ZMYM2, ATP6V0D1-DT, ZCCHC2, ENSG00000178636, YJU2B,
MRPS35, AC100788.1, TWSG1-DT, NUDT22, ENSG00000257114, RTL3, CCDC92B, TUBB4BP1, MSH6, MYEOV, UBFD1, MAPKBP1, RPAIN, BTG2-DT, DDX47, SH3RF3, SLC25A5-AS1, CLCF1, AC005618.1, PA2G4, TENM4, CBLN2, DIP2C, PFKFB3, ANKRD16,
AC127496.5, MUS81, ZNF143, MAFG, PTPN3, ABHD17A, LYPLAL1-DT, ENSG00000156273, TM9SF4, MEGF8, HS3ST5, GHR, MNAT1, SERTAD4, LCMT2, S100A16, GYG1, KARS1, NSMCE4A, AKIRIN2, SPCS1, CYP46A1, ZNF704, CCDC125, GALNT14,
TMEM238L, CDK2, XYLT1, ENSG00000266969, SERPINB10, TIMP3, EGF, HEXD, STAG3L4, SIGLECL1, SYVN1, RNU6-781P, LOC101929536, SLC25A46, KRT7, CDC50A, POU2AF1, SCG2, ENSG00000267519, ATP6V0B, PTPN23, RTN4RL1-AS1, ARG2, ENSG00000259053, KLRF2,
CCL5, NDUFA12, EPHB3, MTCYBP28, IGKV2-30, EGFLAM-AS5, DAZAP1, ZBED6, PPIAP51, MIR9-1HG, ENSG00000223635, ENSG00000279742, LTBP2, AC107905.1, CMTR1, MANEAL, AC109492.1, FGF13, NT5C3A, SMDT1, TYW1B, PHB2, TWSG1, ENSG00000271784, AGTRAP,
ENSG00000215006, ARHGAP27P1-BPTFP1-KPNA2P3, MIPOL1, GATB, ARL11, GOSR2, ADTRP, TCF7L1-IT1, SHQ1, REG1B, SYMPK, FEN1, KIR3DX1, PDIA2, PRMT5-DT, AZIN2, EIPR1, NMRAL1, LINC01775, ENSG00000272525, ZSCAN16-AS1, AP3B2, ALG12, MICU2, GTF3C3,
OSTM1, ENSG00000255311, ITGB1BP2, NCAPD3, ECPAS, SCAMP2, SHBG, RRAGA, NFKBIZ, POLG, COX6CP5, RNU6ATAC, TJP3, DDIAS, MAFF, TMCC1-DT, AC009127.1, RABL2B, KHDC1, AC090506.1, CFAP91, KMO, METAP1, SMARCE1P5, OVGP1,
ENSG00000235549, EEF1A2, AC090116.1, CALY, GCC1, ENSG00000186076, SFTA1P, AC073389.1, MAPK9, FNBP1, SLC25A53, MIDN, ENSG00000229666, ZNF7, TPM3P9, OTUD3, BAHD1, LMNB1, ZNF701, RAD50, NBPF12, MICU1, LOC105369147, ALDH1A1, MORC3,
BLMH, RNF149, TCAF2, SLC37A1, CCDC33, EFNA1, B3GALT6, SPRING1, ENSG00000131885, STK40, ENSG00000263020, BABAM2, LOC105377603, CNPY2, PEX16, UNC45A, CD300LD, SEC61B, HCG15, MRFAP1L2, CELF1, ENSG00000255073, CAMP, DDX41, PAWR,
AL139246.4, PHTF1, SNAI3, LOC124904048, PRPF40B, WHAMM, ARID1B, GEMIN4, ENSG00000269514, LAMTOR5, KRABD3, PAFAH1B3, SAXO2, PDE3A, UNC50, MIR4268, FKBP14, INMT-MINDY4, ENSG00000251453, MAMLD1, COQ5, NEURL1B, ABHD12, LILRA1, THAP3,
SLC66A1, FUBP3, TRAPPC11, ENSG00000253653, RND1, MRPS16, TCF3, VDAC3, LRRC78P, ATAD3B, DRC10, RSBN1L, ACKR3, ENSG00000215447, PRR9, AP003419.3, ADGRL1-AS1, OTOA, CCR7, CCDC85C, HDGF, DPY19L3-DT, ZNF566-AS1, USP47, RIPK1,
ENSG00000250346, NKD1, RABL6, ICMT-DT, LINC02593, RPLP0P2, NLRP2, UBR1, SEC22B, EFNA5, STK10, PSMD11, CMPK1, ENSG00000271002, ENSG00000196826, PRORSD1P, AC022929.2, TAP1, LINC00877, FGD5-AS1, AC008759.2, TRIR, ABCD3, ENSG00000283201, MAVS,
PRXL2C, PPP3CB-AS1, MTIF3, RNF139-DT, SYN1, ENSG00000274798, LINC00601, ZBTB7A, ENSG00000236519, PTPRU, ENSG00000253698, ENSG00000277602, LOC105369167, ENSG00000282996, MESP1, AC009831.1, STX17, LCMT1, MBIP, ENSG00000254692, RPS3AP36, ENSG00000254163, CD101, ENSG00000261071, ZC3H13,
SRSF1, LPAR1, GLOD5, ENSG00000248503, COQ2, C11orf98, TNFSF13B, AC018653.3, MERTK, CORO2A, ENSG00000235286, ULK3, ZNF512B, GRAMD2A, SNORA14B, COMT, SRI, ENSG00000259251, ZNF287, PEAR1, ENSG00000243766, TNS2-AS1, DDX39A, EMX2OS, ENSG00000224916,
BNIPL, BICRA, DUSP1, PWP1, RCC2-AS1, SFTPC, RPS3AP10, AL137779.1, SLC4A4, TMEM94, KANK1, CNIH3-AS2, CLIC1, ENSG00000274605, ZSCAN21, STAU2, ICOS, DPH5-DT, AC073842.2, RIMS2, DIS3, ACOD1, AP001972.4, TACO1, RPL37,
MIR634, RBM18, UEVLD, CHSY1, SHANK2-AS1, AC018761.3, DYNLRB1, PRKD1, TNC, SULF2, ENSG00000228175, MDH1B, ITPRIP, ATP2C1, PRKCA, DACT3, IRAG1, PSG9, ADAMTS15, ZNF638, LRRIQ1, HDAC3, IRX2, CTRB1, STX18-AS1,
STEAP2, GALNT11, RILPL2, AK5, TM4SF1, CCNP, TCF7, AC064801.1, PALB2, IRF7, PLLP, ABLIM2, C4orf46, LAMB2, MYO1C, ENSG00000188850, RMDN2, H2AC11, MIR5696, ENSG00000229097, DMXL2, AC026688.2, SLC6A14P1, RAB11FIP2, SPINT2,
ABCA7, SYK, SPPL2A, LRBA, AL161640.1, ZNF516, RNU11-2P, NT5C, RAB10, OSBPL10, AC012368.1, KRTAP4-12, ZNF501, TBC1D13, SLU7, BDKRB2, UBL4A, RABEPK, ZFYVE27, APIP, MORF4L1, KLHL25P1, TAB2, HCN3, LINC03053,
VAX2, LINC00528, ITIH4, FUT8, TEPSIN, SHC1, DIO2, MEPCE, LSM11, GADD45GIP1, CEACAM21, LZTS3, CWC22, RPTOR, CHST11, DENND4A, KRTAP5-4, OTX2, CCDC43, NGEF, GSE1, AC005606.2, TALDO1, UPP1, KIFAP3,
HNRNPD, EGR3, RNF135, DPP9, NDUFC2-KCTD14, COMMD3, AC020910.5, STMN1, LINC01444, MIR3651, ENSG00000277465, KRTAP20-2, ENSG00000279017, ENSG00000253784, ATG10, EMD, ABRAXAS1P1, POP1, ABRACL, MISO1, CHCHD5, ATP10D, TMEM115, CNTN5, ENSG00000197099,
NR6A1, LPCAT2BP, TRPT1, EXOC4, RNU6-1248P, ENSG00000238287, UBN1, GARNL3, AC005342.2, PTGR3, DAND5, ANKRD11, NKX6-1, HNRNPH3, PPM1N, SCFD1, USP2-AS1, ENSG00000229386, BAALC, AC005736.2, STAT3, TMEM209, TFAP2E-AS1, AC025048.1, MS4A15,
BCL2L2, GORAB, ME1, ENSG00000228453, UBE2W, DECR2, KANTR, KIF26B, VAMP4, SYT7, STK24, ARHGAP1, MID1IP1, ENSG00000254842, ENSG00000270688, AC016876.3, MEAK7, ARL6IP4, LOC100418723, DOLPP1, TENT5B, ARRDC1, IKZF3, TADA2B, RAB5C,
PEX12, EEF1D, GPN1, SDHB, KRT1, ENSG00000227508, JTB-DT, ZNF529-AS1, ENSG00000249572, AP000781.1, MTCO1P25, PSME4, ZNF134, CES2, ACTG1P25, ENSG00000164393, NMI, GMEB2, CCN4, HTR3D, NOP14, LOC124900364, HES6, IL9R, STK16,
RGS7, PTPRB, EMID1, AL139288.1, IRF2-DT, AC011445.2, AL450344.2, ADAM15, GOLGA2P11, SATB2-AS1, DCLK2, MIR4435-2HG, MC5R, ENSG00000112541, CD320, PLXNA2, RBM7, ENSG00000279692, CYTOR, ENSG00000257894, Z69733.1, ENSG00000280194, RPL37A-DT, ENSG00000253445, TBR1,
ENSG00000272374, WAPL, IST1, CCL3-AS1, AP003354.2, GATAD2B, PSMB9, ENSG00000247373, ENSG00000239719, ENSG00000223508, AGFG2, SLC2A13P1, ENSG00000230671, BCLAF1, EIF4ENIF1, PAQR5, PHTF2, MMS22L, MYCBP2, ENSG00000262302, ENSG00000004866, VPS13B-DT, PDE2A, GRPEL2, ENSG00000270342,
LENG8-AS1, WNK4, ENSG00000250264, SASH3, IFT81, NOP56, ENSG00000268858, ENSG00000257956, CCDC149, ELOVL2-AS1, RPL34P23, LCN6, ARHGEF11, LY6E, KIAA2013, RNF19B, AL355482.1, GPN3, RPL26P5, DCN, LINC01465, THAP6, MDM2, ENSG00000256035, CUL4B,
ALDH3A2, SLC11A2, SH2D6, UBR5, SLC1A2, ENSG00000275294, BLOC1S1, PHACTR3, ENSG00000261420, TRAPPC5, MIR199A2, SNORA26, NGFR, CRIP3, ENSG00000267526, GTPBP3, NR2F6, LAD1, C16orf86, ZNF140, RILP, ENSG00000267417, DDHD1, YDJC, LINC01275,
BYSL, SNORA57, AC011815.1, ACSS2, BAZ2B, ENSG00000255234, TOMM20L, ENSG00000230198, GGACT, SCML4, ENSG00000214264, ENSG00000205579, IRF2BP1, ENSG00000272822, TACC1, ENSG00000230098, VPS54, AL049840.4, ENSG00000258754, HNRNPDL, CRAMP1, ENSG00000266891, FMNL1, FLT3, PTGES2-DT,
CCZ1P1, AC025946.1, OR6R1P, PLA2G6, AL031663.3, LINC00327, C1GALT1C1L, MPP1, CPNE8, CDNF, RAB2A, AC034102.3, ENSG00000227195, SF3A3, ENSG00000228791, LRRC26, MIR22HG, LPAR5, ANKRD39, TBCA, PIP4K2A, ENSG00000245552, ENSG00000263798, CAMSAP1, ZFHX3,
LMTK2, PNPLA7, NDUFAF3, LAMA3, TRIM24, ENSG00000240793, PANX1, CPTP, FNBP1L, LARP4B, ZCCHC8, PI4KB, TMCO5A, RFX8, IGF2BP2, NFKBIB, NHLRC2, KDELR1, KRT8P6, C9orf163, LRFN2, BRI3BP, ZNF621, NCAM1, PDPR2P,
TMEM221, VIRMA, SIN3B, ANKRD10, ZNF273, COMTD1, ERC1, ZNF37A, LOC105376060, TRGV11, SENP5, ACHE, GALT, CENPB, AL022157.1, ZNF180, SPRY4, SNORA17A, ARFGAP2, C2CD5, APBB2, NUCB2, TULP3, PXDNL, MIR2114,
FAM86HP, DLG5, KCNMB4, ENSG00000234494, OCIAD1, FANK1, AC084346.1, FAM110B, OPRM1, SYT9-AS1, COL16A1, IQCK, MIR3913-1, HAT1, ARHGAP17, ENSG00000250770, DDX3X, MET, MGAT5B, ENSG00000232342, MIR8074, LOC102724434, AC090948.2, DGKE, TRAF5,
PLD1, CRTC3-AS1, OR8A2P, LRRC52-AS1, HSPA2, RNU5B-1, MIR3621, AGAP3, ENSG00000234174, GSTP1, JUNB, SIGIRR, LINC01586, CEP290, RNU6-508P, DNAJA2, ENSG00000229421, AC125494.1, CDH26, TNFRSF1A, STK17B, AC010333.3, P3R3URF-PIK3R3, AK2, FBRSL1,
RBP1, AC091493.1, RNU1-23P, MRPL22, PRICKLE3, LRRC57, AC012363.2, NT5DC2, ENSG00000271086, PARP10, SAG, LINC02757, ENDOU, SNRNP48, TIGAR, ASH2L, ENSG00000214145, RASD1, DNTTIP1, USP9X, MEF2C-AS2, MED15, SH3BP1, OTUD5, RNU1-8P,
ZNF830, PIGO, SNX17, AC007834.1, ENSG00000279106, MPDU1, ELAC2, SNX11, ZNF385D-AS2, SLC16A7, CS, AL133297.1, NUDT6, COX6C, CD6, PLXNC1, ENSG00000264031, IFITM3, NEUROG2-AS1, ENSG00000270282, WEE1, LINC01144, RBX1, GTPBP4, ZMAT2,
SPP1, MYO5C, AC092279.1, DAB2, AC074050.2, AL138885.2, CDC23, ENSG00000279971, MS4A6A, BMPR1B, AKTIP, IKBKB-DT, HOXC4, ZNF324B, AP4B1, STXBP2, MIR132, JAGN1, P2RY6, DUT-AS1, RPL13P12, TSC1, GPSM2, ENSG00000229862, SERINC4,
ENSG00000279243, SUGT1P3, RPL30, NAMPT, MIR4525, FASTKD1, PCCB, PSMB3, GREB1L-AS1, DDX51, WNT1, ZNF766, ENSG00000267278, PBX1-AS1, REXO4, CEP70, NDFIP2, ANAPC13, ARHGEF17, TAF11, ENSG00000229759, PHLDA2, MAP1S, ENSG00000227925, PEX5L,
PRPF6, ETNK1, LARS1, SPHKAP, RAD54B, ENSG00000273270, TMEM11-DT, PLEC, SPATA13, CSRP1, DDX11L17, LRRC8A, LINC01979, ENSG00000258404, LOC100133316, BAZ2B-AS1, DCXR-DT, PMF1-BGLAP, HARS1, BTNL12P, ENSG00000272967, URI1, ZDHHC1, MFAP3, ROCK1,
ITPRID2, TMEM43, SERGEF, DNAJB5, SENCR, KIAA0513, DKKL1, GPT, RAB25, CHRNA7, AC100775.1, ALG1L1P, MRPS10, RNU6-797P, PSAPL1, CEP20, LHFPL4, DNMT3B, MAN2A2, CDX2, CRBN, RNU1-140P, ATXN10, VDAC1, KALRN,
SMOX, MIR4435-1, LOC100128052, ZNF235, PRRX1, IGLV11-55, MPV17, ITPRIPL2, TRNP1, ENSG00000197912, RLF, LHX6, AC084871.1, LOC100652758, MYRIP, AC097358.2, MT-TH, TRGV5, ARHGAP31, RGSL1, AAGAB, SGK1, RUBCN, ENSG00000242267, EML5,
CXCR1, RNF125, AGRP, IDS, CTBP1, TMEM198B, LIN28B-AS1, GPANK1, RABL2A, ENSG00000219993, TLN1, DRC4, KIF20B, ENSG00000228143, HMCES, VPS26B, RIN3, ENSG00000250099, RECK, MORN1, AL583852.1, AC008735.2, GRHL2, PRTFDC1, LOC124900208,
SEPTIN8, OTUB1, ENSG00000145979, RPL7AP60, MNMIP1, CHID1, F5, ZNF736, ENSG00000206417, RAD51, MAMDC4, CYTH3, S100A6, PYCARD-AS1, ENSG00000224988, PCID2, ENSG00000260274, ENSG00000236555, CNGB3, RPS27AP6, TEX261, TPSG1, RNU6-1010P, MRPL42, S100A14,
TELO2, POLA1, TTC5, HIRA, MTG1, TOP3A, DNASE2B, HECW2-AS1, EDRF1-DT, SCML1, ENSG00000231170, LGALS12, ENSG00000269588, ENSG00000231362, AC027644.3, TAMM41, ENSG00000249189, SLC2A1-DT, PCED1A, NUP214, MAP7D3, Z94721.1, MOB3A, LOC107986837, SNRPD2,
RASGEF1B, CCN1, SLC35A5, UBE3B, CCDC87, NOP16, CCL3, RBBP8, KIDINS220, MIR4296, FBXO38, SNRNP40, UBE2D1, ACTN1, ABHD10, ENSG00000229473, SNTA1, SCAF4, FBXO41, KCNJ2, CALHM6, GULP1, RN7SKP37, UBL7-DT, LIMCH1,
TTC27, ARL5A, SYT17, RAB43, CORO2B, TAF3, ENSG00000268870, POLR2F-AS1, ENSG00000269811, CELSR1, RAB24, NELFE, ENSG00000228918, RPL32, SNTB1, ZNF395, MIR609, CAMLG, TGIF1, SLC12A8, TFAP4, POLD3, CCN5, URB1, PSG3,
CAMK2A, GPER1, SQSTM1, AC090617.1, ENSG00000273596, SDK1, C1orf53, PARD6B, IGLV1-44, ZNF664, SRPK2, ZFAND2B, ENSG00000279575, ZNF276-AS1, MRPS33, RASGRP4, SAP130, FAM131A, ZC3H14, ERV3-1, PIP4P1, MLX, AC011518.1, SRGAP2, ENSG00000237423,
MIR1208, AP4B1-AS1, MGC16275, ITGA7, TEAD4, AP001453.1, MT-TP, ZNF302, LATS2, ZC3H11A, ANGEL1, TRPC6P1, UXT-AS1, AL356489.1, DTNBP1, ENSG00000237265, SENP1, C18orf54, FTSJ3, LINC01322, MSRB2, ENSG00000261220, FLG-AS1, TDRD1, LTA,
HRCT1, ENTREP2, MVD, LOC101927572, FMO5, VCPKMT, ENSG00000260565, PPP1R26, ENSG00000279613, DOCK4, ENSG00000260404, NMB, TMED1, DHX34, NRDC, AC015813.4, ENSG00000259354, SMC6, MICALL1, DCAF6, CORO1B, RBM47, ENSG00000257336, PDCD5, CASP7,
ENSG00000283580, ALPK1, SET, BMP8B, TRIM5, SF1, STAT2, ING3, BZW1, MIX23, PDP2, AC095057.2, HYI-AS1, MIR6781, MYL6B, TMPRSS3, CCZ1B, OSCAR, NDUFA3, DENND5B, NACAD, NFIC, LINC01366, REST, PEX1,
PALD1, GADD45G, SYTL1, TNIK, ENSG00000280893, ADGRE3, ENSG00000241767, ABCG1, ENSG00000242911, AL157392.3, GDPD5, DENND3, SYNRG, LEPROTL1, RPSAP74, SERPINH1, ALPL, IMMT, ARL2, ATG13, KCNIP1, NUDT3, DOK1, CHMP5, AC245041.2,
ENSG00000259641, HNRNPA1, NAA80, LSM12, AC092807.3, ZNF808, STX10, LASP1, ZNF354A, BRI3, ENSG00000283635, ZNF793, PCLO, LOC107985433, GPAA1, ARPC4, STN1, LOC124903436, PIP4K2B, ZNF70, KRABD4, AC022898.2, SLC27A4, ENSG00000279161, ZNF473-AS1,
CDH17, LSM1, CLDND1, LRRC40, ENSG00000267321, AC021016.3, MPZ, EEF1AKMT1, LINC01456, ZNF558, CYP4F60P, NUCLEOLIN, PLPP1, GBA1LP, LOC124900372, RCAN2-DT, CCNDBP1, AC018558.2, ADPRM, NXT1, PRKCSH, OVOL1, ADM, NME7, RAPGEF1,
Metazoa_SRP, HTT-AS, SLC9C2, ENSG00000267416, ENSG00000233410, BRDT, SGMS2, TLE1, SLC44A3, RNF130, ACSF2, PCM1, ENSG00000249846, PSME3IP1, SMIM15, YWHAZ, ZNF799, H1-4, PLIN3, ENSG00000273106, RAB11FIP4, KPNB1, ZYG11A, BFSP2-AS1, COG5,
DMBT1, LCDR, CYP26B1, RRN3P4, LAMTOR1, SLC35H1, LINC01262, BEST1, MRFAP1, INTS3, MICAL2, TPRA1, ABI3, AL008721.2, TBPL1, RNU7-155P, UBE2G2, IPO11, ABRAXAS2, MAPK8IP3, RGS20, ENSG00000258417, C3orf80, LEFTY1, CAPZA1,
METTL22, SLC15A2, HHAT, SEPTIN7-DT, SFT2D1, KLF7, FBXL12, PLCB4, TMEM67, DYNLL1, CDK2AP2, ENSG00000280303, NHEJ1, ENSG00000226819, LRRC74B, DENND11, PRKAG2, STX16, RCOR1, LY86, ZMIZ1-AS1, CRLF2, NEFM, RPS6P15, DCUN1D1,
TNKS2-DT, FBXO31, MIR548AW, CLASP1, GDA, AC006238.1, AC105219.2, CSTF2, TSPYL1, NCR3LG1, WDR3, ATP5PO, SEC1P, CDHR2, APEX1, BTBD8, PAAF1, DIPK2A, LOC388248, SOCS5, CFTR, NRAS, MIR1253, AL023803.3, AC103719.1,
C1orf216, UBE2S, LOC124900414, ENSG00000225253, KLK6, LOC124900256, EPC1-AS1, MIR599, CPNE1, FAM222B, CNNM3, GGT5, CES3, TMEM9, ELP2, DUS1L, YWHAQP5, ATG4B, SETD4, ENSG00000225264, CDK4, CEL, ENSG00000229389, TRIM27, CTBS,
MTTP, GIT2, TMEM219, ENSG00000223745, PPP1R3F, RASSF3-AS1, LIMS1, AC084125.3, CTSL, HACL1, NCBP1, ENSG00000261437, PLD3, COL7A1, ENSG00000251317, ENSG00000267530, AC006483.2, LSG1, IFNA2, MAP1LC3A, LINC02583, MFAP2, TAP2, TSPAN19, TTLL4,
ENSG00000230570, ENSG00000279126, SDE2, PIMREG, POLR2D, SLC25A18, INPP5F, PRAME, FITM2, ENSG00000240875, ENSG00000259717, AHSA2P, QSOX1, ZSCAN29, ENSG00000279257, AGGF1, ACAP3, LLGL1, NATD1, CATSPERG, OR4C49P, IFNAR2-IL10RB, ST7L, PDCL3, SLC46A3,
PPP5D1P, AC114956.3, AC096588.1, NOSIP, ENSG00000280167, SCAT1, CAMK2G, TRIM11, AC008764.7, LINC02722, RN7SL688P, ARHGEF26, AC145207.2, AC078889.1, SELENOF, PTK7, TMPRSS15, CHRNA4, TIPIN, CDC50B, AL161772.1, PTGR2, FOLR2, TRAF6, SUMO2,
AC025262.1, GET1P1, LOC105372753, RGS19, RRAGB, ABRAXAS1, ANKRD52, HSPA12A, ARL14, GABPB1, FAAH, UBAP2L, LTBP4, LOC101927018, ACER2, KLHL22, PSAP, AL928654.2, PSMA7, FARP1, ENSG00000250222, STAM, EBAG9, MRPL24, ANKS3,
HNRNPA0, SNX19, ZNF689, TKT, CCDC97, KIAA0232, AC117473.1, CPB1, AL033528.2, CCL3L3, KLHDC3, TTF2, NRIP3-DT, ATM, ENSG00000272057, TSLIG3C, NKAIN3, TMEM135, INO80B, IL9RP5, SNORD49A, EGLN3, CHAMP1, LRP4, ENSG00000267140,
ENSG00000279372, LOC124900406, ENSG00000270177, ZNF681, SH2B2, GIHCG, RPS15AP1, ENSG00000228201, LINC00921, MIR6083, KLHL14, LINC00667, ENSG00000225098, KCNH4, PIP5K1B, GIN1, OXA1L-DT, RPL8, CTNNA1, UNC119B, CHN2, ATP2A1, BTBD7, SAXO5, CCDC40,
ENSG00000272562, ENSG00000214347, LINC00687, ZNF747, ENTPD8, AC104129.1, RAN, OR52P1, ATAD3A, ADPRS, ENSG00000275945, ATP5MGP7, AP4E1, MYLK, BRPF1, ENSG00000240535, EDEM3, AKR1B1P1, SNORA78, EXOSC8, TRIM8, ATF1, PLEKHG5, N4BP1, CYB5D2,
ADGRG3, HECW2, ENSG00000259441, RAB12, IL16, SNRPG, CDS2, ELOVL6, ENSG00000224669, TP73-AS2, AC015712.7, ENSG00000251550, SLC66A2, TCN2, APMAP, LSM4, SH3TC1, CDKL1, COXFA4L2, RFXANK, REEP3, OR51R1P, LINC-PINT, H3P11, TMEM132B,
ENSG00000278863, ENSG00000229766, MIEF1, SEC13, AC108673.2, LINC02798, ENSG00000259709, BHLHE40-AS1, SPIN3, ENSG00000278144, BFSP1, ENSG00000271918, ZC3H12B, XRCC4, SULF1, PCCA, LPP, PDE1B, TPST1, RNASE6, OR10J6P, ENPP1, REXO2, F13A1, ENSG00000259273,
CD47, NANOS3, PDP1, ENSG00000257643, RPS14, LINC02889, METTL1, MIR3663HG, PCGF3, HMGB1, SHC4, FGD4, LOC102723878, GPR84, NSUN3, MIR210HG, PPIA, EIF2B5, KIFC2, AC084291.1, CCP110, ENSG00000223546, AL163192.1, ENSG00000234999, ENSG00000275834,
LCEP4, PSMD5, SNAP29, ENSG00000283511, CLGN, ENSG00000215154, CORO1A, ENSG00000250644, Z93930.3, TATDN2, WDR43, ENSG00000223847, RNU5D-1, DGKH, ATAD2, CETN3, ATP6V0A1, ZNF169, AL353593.1, TMEM18-DT, RN7SL1, SMARCD2, RAB2B, ENSG00000258777, AC090260.1,
DICER1, ENSG00000255052, ENSG00000235944, ANP32A, ENSG00000260018, VIM, HAGHL, TENT4A, DHRS4L1, LINC02404, MARF1, PPP2R3A, EID3, OGFRL1, POGK, ENSG00000255966, RPS6KA1, NRBP1, ENSG00000263809, RNA5SP155, AC090607.5, HPN, C3orf36, CASP3, GDAP2,
RBM6, LINC03100, ENSG00000228506, ATP11C, MRPS27, MEF2A, ENSG00000259348, RANGAP1, ADAM28, ENSG00000260475, MIR6888, SUDS3, LCEP1, ATF7IP, TBC1D2B, ENSG00000253390, POLK, TCF25, THBS3, ALDH1A2, TMEM182, TREM2, TRAPPC2L, SF3B2, LOC124904478,
NUDT8, BIVM, SCUBE1-AS1, MTND6P5, AL356310.1, SIRT7, CPNE4, RNU6-774P, AC006017.1, SAC3D1, HRK, NUDT4, TMEM105, CDKN1C, ALOX5AP, HOXA4, SNW1, RCAN3, RASSF3, HACD3, ENSG00000179420, MIR298, PRRC2C, TCEAL4, MIR339,
FBXO34, BUB1B, AC027541.1, ALCAM, CSTF3, XPO5, NAT14, CDK11B, STYXL1, CDKN1B, C14orf93, ENSG00000231196, GLT8D2, GPR157, ENSG00000203804, RPL34-DT, ZSCAN12, KIF20A, NADK, TNKS2, UTP25, ELOVL3, AGK-DT, STIP1, SNRPC,
PIWIL2, GPR137C, ENSG00000251619, SPTLC1, RWDD2A, LINC00507, SNX25, PHEX-AS1, LINC01779, URGCP, ENSG00000260430, DELE1, LRRN4CL, NOL9, ENO4, CCDC150, AC108102.1, AC084125.1, CRCP, XPO4, WASL, TMPOP2, SSR2, EDIL3, LINC02614,
OST4, ABI2, ENSG00000242244, TAF1D, ENSG00000212978, AL354861.2, VAMP2, CFAP20DC, LRRC37B, ENSG00000279422, IFI44, KDM1A, EDN3, KBTBD3, MIR193A, SPOUT1, ENSG00000214121, GEMIN6, CERS6, ARHGEF10L, TADA2A, AGAP1-IT1, JAK3, DEGS2, RMI2,
ENSG00000251003, KIAA0586, TTLL11, ENSG00000272639, AGPAT5, AC005703.2, AP001099.1, RN7SL521P, RARS1, RNASEH2C, SMAGP, PRKAA1, MKRN2, SPAG4, MIR1302-3, RNU6-112P, MATN2, H3C1, ENSG00000267656, CASZ1, KIFC1, ENSG00000213148, THAP7-AS1, ASPSCR1, AC068205.2,
AC118553.1, TPCN1, ENSG00000271576, CD19, ARL4A, ATXN1L, LNCMB1, BMP2K-DT, ARL6IP5, LOC729532, ZNF322, SNAP23, GAL3ST2, TDP2, KDM2A, BTBD10P1, BMPR1A, AF111169.1, CYCS, ZNF341-AS1, GCSAML, NKX2-1, KCNIP1-AS1, CRLF3, GRIP1,
CAAP1, PUM3, XPOT, RSPO3, AC133634.1, ENSG00000251396, ZNF341, GLUD2, TRIM13, ATP5MF, LRCH1, DYNLT2, RUNDC1, ZNF831, MXRA8, ENSG00000227482, AC110597.1, CALM2, TOP2B, RPSAP31, ECH1, USP11, HSPA1L, ENSG00000258082, PHGDH,
AHI1-DT, SMIM30, YTHDF1, LMAN1, PRPS1, ENSG00000254271, PSMC5, ACVR1, CDCA8, TFAP2C, TMEM11, TXNDC5, CSTF1, MYBL1, JRKL, UTP6, GINS1, SNUPN, MOB1B, SLC35B3, PBX3, PTGS1, ENSG00000257878, ATR, KDM3B,
ENSG00000249540, ENSG00000217746, SGCE, ATF6, ENSG00000260493, CYB5A, RAB39A, MRPS18A, ENSG00000235813, ENSG00000256913, ENSG00000252409, LINC02099, ESR2, TLE3, MPHOSPH6, DUS4L, ENSG00000203546, AC079447.1, BEND3P2, RPS17, RPS10-NUDT3, RNU6-269P, RBM14-RBM4, RFC5, CLEC10A,
MIR7-3, ENSG00000235748, IGLV3-9, ENSG00000259457, RFC4, TRIM26, APLN, C6orf62, AL161937.1, SPATA24, CARD19, CENPH, PIGF, LOC105377043, MIR889, TMEM191A, LINC02875, EPB41L4B, CDKN2A, THEM6, SF3B6, C8orf76, ENSG00000248755, AC093503.2, PIM3,
CRIM1-DT, ENSG00000275406, LIPT2, LYNX1, RBM34, RPL13P, HEIH, EXOSC4, CNIH2, SOX11, ARHGAP11A, HMGA1, ENSG00000279021, CSTF3-DT, AL049796.1, RBM15, TUBAP2, LTO1, AVEN, PTCRA, ENSG00000269755, AC092138.2, ENPP3, KIF21A, VPS13A,
HES1, NADSYN1, MPO, MZB1, STX4, LRRC32, AC016822.1, ENSG00000227492, LOC100289230, BUD31, GTF3C2-AS2, TSHZ1, RNF223, AFG3L1P, IDH3G, RDM1, SLC25A36, ELOVL7, PMPCB, TMX2-CTNND1, UGCG, ENSG00000259096, PIK3CG, B3GALT5, LINC01482,
ZNF559-ZNF177, UBAP1L, C1orf54, DPYSL3, ENSG00000253269, IP6K1, BATF, KCND1, FAM169BP, ENSG00000186369, LGR6, ENSG00000250244, RPL36AP21, EMC8, ARID4B, ENSG00000280451, ADCK5, RNU6-1195P, CUL2, TBX6, CHST10, MAML1, MIR140, SYP, ENSG00000267144,
PHF1, SH2D3A, AP005482.2, ENSG00000267764, ZNF827, ACADSB, LNCOC1, SARNP, AURKB, RN7SL417P, MIR548H5, GTF2B, ENSG00000263709, ELL2, NHP2, AP3D1, ENSG00000257730, AC009403.2, AC010997.3, ENSG00000142539, LSP1, LINC00632, ZNF611, ADARB1, TOGARAM1,
BPI, ENSG00000283220, MID1, ENSG00000267676, AC034206.1, ENSG00000267265, RN7SL187P, MINDY1, MTHFR, ENSG00000258633, TBC1D19, GBP6, MROH1, API5, FOSL2, ENSG00000214796, USF2, AL133304.2, RANBP10, PIK3C3, CDV3, CCT8, KAZALD1, NSUN4, ENSG00000253623,
GBX1, PIGM, ENSG00000249249, TANK, LOC124904671, LOC105371757, ENSG00000170089, MARCHF10, MBD5, LUM, TMEM220, TRGVB, RGS16, ENSG00000236056, AC026355.3, SERPINE2, ENSG00000236269, RPAP3, ZNF141, STX16-NPEPL1, ENTPD4, ENSG00000229947, KIF23, SPIN4, AGAP1,
NFYA, ENSG00000258399, CLTB, ENSG00000228624, COPS9, DTX3, CD244, TLCD3B, CASTOR1, MAB21L3, SBDS, SMKR1, TRA2B, PHLDA1, FABP4, LINC02361, AC007601.2, PPP6C, ENSG00000279329, TRIO, HEBP1, STIM2-AS1, RMND5A, TMEM42, MIR4425,
CEP120, GPR35, BPIFB4, CSTB, ETFBKMT, CLN6, CLMN, LARP1B, CCDC18, DRC2, AP3M1, ENSG00000235822, AC110058.1, FGF18, HJV, PGBD1, SH3PXD2B, C9orf43, SNHG10, SHMT2, FSD2, NUP98, ENSG00000225513, SKIL, SFTA2,
RINL, ROMO1, F2RL3, TWNK, NDUFS7, ENSG00000279063, CCDC74A, ENSG00000216378, GSTM2, LRRC1, UBA5, PEX5, IQSEC3P3, HRH2, PLCD3, CNOT12, AL021707.5, NEPRO-AS1, GNAT1, RNA5SP331, ENSG00000230024, ILF3-DT, LINC02015, NUPR1, ARL6IP1,
NLRC3, KIF18B, CAMK2N1, BRMS1L, IQGAP3, CA5BP1, IBA57-DT, BHLHE41, WTAP, RN7SL592P, EEIG2, CAMKMT, RAB33B-AS1, PSEN1, ZNF821, KLRC3, AL162311.3, SLC35D1, B9D1, BDH1, PPIB, AC007014.2, NDUFAF1, CHD8, ENSG00000271430,
AC106874.1, MED31, MIR206, ANKRD46, RBM15B, PPP6R1, EPHA4, WDR19, RPL34, SLC29A3, DOCK9, EID1, RNU4-74P, TRAIP, CFAP299, PEBP4-AS1, NARS1, THAP1, GRHL3, PRSS57, PRR3, ENSG00000283515, C1S, SRSF4, KCTD14

Factor: RUNX2 (RUNX family transcription factor 2)
